Phenotype: pharyngeal arch 6 skeleton
Species: Danio rerio
Database: ZFIN single-gene phenotypes, by affected structure or process
Description: Anatomical cluster made up of skeletal and cartilaginous elements of the sixth pharyngeal arch, also called fourth gill or branchial arch.
Identifier: ZFA:0001230
Synonyms: branchial arch 4 skeleton; gill arch 4 skeleton; visceral arch 6 skeleton
Parent terms: is a anatomical entity; is a anatomical cluster; part of pharyngeal arch 3-7 skeleton; part of pharyngeal arch 6
Child terms with annotated genes: ceratobranchial 4 bone (1); ceratobranchial 4 cartilage (18)
Aspect: zebrafish anatomy

Genes whose perturbation gives this phenotype (28):
- tfap2a (transcription factor AP-2 alpha): (absent) tfap2a<ts213/ts213> ZDB-PUB-970210-29
- unm_tc294a: (absent) unm_tc294a<tc294a/tc294a> ZDB-PUB-970210-29
- unm_th9: (absent) unm_th9<th9/th9> ZDB-PUB-970210-29
- unm_tm9d: (absent) unm_tm9d<tm9d/tm9d> ZDB-PUB-970210-29
- unm_tn20c: (absent) unm_tn20c<tn20c/tn20c> ZDB-PUB-970210-29
- unm_ty17b: (absent) unm_ty17b<ty17b/ty17b> ZDB-PUB-970210-29
- unm_tm42d: (absent) unm_tm42d<tm42d/tm42d> ZDB-PUB-970210-29
- rerea (arginine-glutamic acid dipeptide (RE) repeats a): (absent) rerea<tb210/tb210> ZDB-PUB-970210-29
- ser: (absent) ser<tk18/tk18> ZDB-PUB-970210-29
- unm_ty224: (absent) unm_ty224<ty224/ty224> ZDB-PUB-970210-29
- unm_ty5: (absent) unm_ty5<ty5/ty5> ZDB-PUB-970210-29
- pio: (absent) pio<to75a/to75a> ZDB-PUB-970210-29; (absent) pio<tk17/tk17> ZDB-PUB-970210-29; (absent) pio<tb202/tb202> ZDB-PUB-970210-29; 2 more
- unm_tt227c: (absent) unm_tt227c<tt227c/tt227c> ZDB-PUB-970210-29
- unm_tw4: (absent) unm_tw4<tw4/tw4> ZDB-PUB-970210-29
- unm_tg279: (absent) unm_tg279<tg279/tg279> ZDB-PUB-970210-29
- unm_tj229g: (absent) unm_tj229g<tj229g/tj229g> ZDB-PUB-970210-29
- unm_tm102e: (absent) unm_tm102e<tm102e/tm102e> ZDB-PUB-970210-29
- dul: (absent) dul<tu45/tu45> ZDB-PUB-970210-29; (absent) dul<th34/th34> ZDB-PUB-970210-29; (decreased size) dul<tu45/tu45> ZDB-PUB-970210-29
- unm_tp230: (absent) unm_tp230<tp230/tp230> ZDB-PUB-970210-29
- pold1 (polymerase (DNA directed), delta 1, catalytic subunit): (absent) pold1<tf21c/tf21c> ZDB-PUB-970210-29; (absent) pold1<tu255e/tu255e> ZDB-PUB-970210-29; (absent) pold1<ty76/ty76> ZDB-PUB-970210-29; 2 more
- unm_tp46: (absent) unm_tp46<tp46/tp46> ZDB-PUB-970210-29
- unm_ty7c: (absent) unm_ty7c<ty7c/ty7c> ZDB-PUB-970210-29
- unm_tg239a: (absent) unm_tg239a<tg239a/tg239a> ZDB-PUB-970210-29
- foxi1 (forkhead box i1): (decreased size) foxi1<m809/m809> ZDB-PUB-990416-2
- unm_tm88e: (absent) unm_tm88e<tm88e/tm88e> ZDB-PUB-970210-29
- unm_tn14: (absent) unm_tn14<tn14/tn14> ZDB-PUB-970210-29
- pknox1.2 (pbx/knotted 1 homeobox 1.2): (aplastic) WT + MO1-pknox1.2 ZDB-PUB-100504-7
- unm_tq235b: (absent) unm_tq235b<tq235b/tq235b> ZDB-PUB-970210-29

Further genes annotated to more specific terms (18):
dmrt2b, prdm1a, slc10a7, smarcal1, pax1b, ext2, trpm7, lrp5, pax1a, kat2a, nup62l, mars1, chd7, med14, acvr2aa, cdc16, kat2b, edn1
